Organism: Homo sapiens
Source: GenCC gene-disease validity submissions

Genes (1):
- MAPRE2 (microtubule associated protein RP/EB family member 2): moderate (autosomal dominant, Ambry Genetics); limited (unknown, Labcorp Genetics (formerly Invitae)) PMID:26637975 PMID:31502381; moderate (autosomal dominant, G2P) PMID:31903734; definitive (autosomal recessive, G2P) PMID:26637975; 1 more

Disease: skin creases, congenital symmetric circumferential, 2
Identifier: MONDO:0014755
